Panel: Ciliary Dyskinesia
Organism: Homo sapiens
Source: PanelApp Australia gene panels (green: diagnostic grade; amber: borderline; red: low evidence)
This panel was developed and is maintained by VCGS. It contains conditions caused by defects in the motile cilia, primarily those presenting with respiratory phenotypes. It also contains a small number of other genes that cause conditions with significant phenotypic overlap. This panel has been compared against the Genomics England PanelApp 'Respiratory Ciliopathies including non-CF bronchiectasis' panel V1.3, with all discrepancies resolved and reciprocal feedback provided to Genomics England.
Parent terms: is a Respiratory disorders

Genes on the panel (77):
- AGR2 (anterior gradient 2, protein disulphide isomerase family member): green, (biallelic; Recurrent respiratory infections and failure to thrive with or without diarrhea (RIFTD), MIM#620233) PMID:34952832
- AK7 (adenylate kinase 7): red, (biallelic; Primary ciliary dyskinesia, MONDO:0016575)
- AKNA (AT-hook transcription factor): red, (biallelic; Primary ciliary dyskinesia, MONDO:0016575, AKNA-related)
- BRWD1 (bromodomain and WD repeat domain containing 1): red, (biallelic; Ciliary dyskinesia, primary, 51, MIM# 620438) PMID:33389130
- CCDC39 (coiled-coil domain 39 molecular ruler complex subunit): green, (biallelic; Ciliary dyskinesia, primary, 14, MIM# 613807) PMID:21131972 PMID:23255504
- CCDC40 (coiled-coil domain 40 molecular ruler complex subunit): green, (biallelic; Ciliary dyskinesia, primary, 15, MIM#613808) PMID:21131974 PMID:23255504
- CCNO (cyclin O): green, (biallelic; Ciliary dyskinesia, primary, 29, MIM# 615872) PMID:24747639 PMID:31765523
- CFAP221 (cilia and flagella associated protein 221): green, (biallelic; Ciliary dyskinesia, primary, 55, MIM# 279000) PMID:31636325 PMID:39362668
- CFAP298 (cilia and flagella associated protein 298): green, (biallelic; Ciliary dyskinesia, primary, 26, MIM# 615500) PMID:24094744 PMID:26904945
- CFAP300 (cilia and flagella associated protein 300): green, (biallelic; Ciliary dyskinesia, primary, 38	618063) PMID:29727692
- CFAP43 (cilia and flagella associated protein 43): red, (both monoallelic and biallelic (but biallelic mutations cause a more severe disease form); Hydrocephalus, normal pressure, 1	236690; Spermatogenic failure 19	617592) PMID:28552195
- CFAP53 (cilia and flagella associated protein 53): green, (biallelic; Heterotaxy, visceral, 6, autosomal recessive 614779) PMID:22577226
- CFAP54 (cilia and flagella associated protein 54): green, (biallelic; Spermatogenic failure 98, MIM# 621124; Ciliary dyskinesia, primary, 54, MIM# 621125) PMID:36593121
- CFAP57 (cilia and flagella associated protein 57): amber, (biallelic; Van der Woude Syndrome; Primary ciliary dyskinesia) PMID:21574244 PMID:32764743
- CFAP74 (cilia and flagella associated protein 74): green, (biallelic; ciliary dyskinesia, primary, 49, without situs inversus MONDO:0859353) PMID:32555313 PMID:41078601
- CFTR (CF transmembrane conductance regulator): green, (biallelic; Cystic fibrosis; bronchiectasis)
- CLXN (calaxin): green, (biallelic; Ciliary dyskinesia, primary, 53, MIM# 620642)
- DAW1 (dynein assembly factor with WD repeats 1): green, (biallelic; Primary ciliary dyskinesia, with or without heterotaxy, MIM#620570) PMID:36074124
- DNAAF1 (dynein axonemal assembly factor 1): green, (biallelic; Ciliary dyskinesia, primary, 13, MIM# 613193) PMID:19944400 PMID:19944405
- DNAAF11 (dynein axonemal assembly factor 11): green, (biallelic; Ciliary dyskinesia, primary, 19, MIM# 614935) PMID:23122589 PMID:23891469
- DNAAF19 (dynein axonemal assembly factor 19): green, (biallelic; Ciliary dyskinesia, primary, 17, MIM# 614679) PMID:22581229 PMID:32447765
- DNAAF2 (dynein axonemal assembly factor 2): green, (biallelic; Ciliary dyskinesia, primary, 10, MIM# 612518) PMID:19052621 PMID:32638265
- DNAAF3 (dynein axonemal assembly factor 3): green, (biallelic; Ciliary dyskinesia, primary, 2, MIM# 606763) PMID:22387996 PMID:32622824
- DNAAF4 (dynein axonemal assembly factor 4): green, (biallelic; Ciliary dyskinesia, primary, 25, MIM# 615482) PMID:23872636
- DNAAF5 (dynein axonemal assembly factor 5): green, (biallelic; Ciliary dyskinesia, primary, 18, MIM# 614874) PMID:23040496 PMID:29363216
- DNAAF6 (dynein axonemal assembly factor 6): green, (x-linked; Ciliary dyskinesia, primary, 36, X-linked (MIM#300991)) PMID:28041644 PMID:24421334
- DNAH1 (dynein axonemal heavy chain 1): amber, (biallelic; Primary ciliary dyskinesia 7, MONDO:0012748)
- DNAH11 (dynein axonemal heavy chain 11): green, (biallelic; Ciliary dyskinesia, primary, 7, with or without situs inversus, MIM#611884) PMID:12142464 PMID:18022865
- DNAH14 (dynein axonemal heavy chain 14): red, (biallelic; Primary ciliary dyskinesia, MONDO:0016575)
- DNAH17 (dynein axonemal heavy chain 17): green, (biallelic; spermatogenic failure 39 (MONDO:0032845))
- DNAH5 (dynein axonemal heavy chain 5): green, (biallelic; Ciliary dyskinesia, primary, 3, with or without situs inversus (MIM #608644)) PMID:16627867
- DNAH6 (dynein axonemal heavy chain 6): red, (both monoallelic and biallelic; Primary ciliary dyskinesia, MONDO:0016575) PMID:28206990
- DNAH7 (dynein axonemal heavy chain 7): green, (biallelic; Primary ciliary dyskinesia, MONDO:0016575, DNAH7-related) PMID:34476482 PMID:35543642
- DNAH8 (dynein axonemal heavy chain 8): red, (biallelic; Primary ciliary dyskinesia, MONDO:0016575, DNAH8-related) PMID:24307375
- DNAH9 (dynein axonemal heavy chain 9): green, (biallelic; Ciliary dyskinesia, primary, 40, MIM# 618300) PMID:30471717 PMID:30471718
- DNAI1 (dynein axonemal intermediate chain 1): green, (biallelic; Ciliary dyskinesia, primary, 1, with or without situs inversus, MIM# 244400) PMID:10577904 PMID:11231901
- DNAI2 (dynein axonemal intermediate chain 2): green, (biallelic; Ciliary dyskinesia, primary, 9, with or without situs inversus, MIM# 612444) PMID:18950741 PMID:23261302
- DNAJB13 (DnaJ heat shock protein family (Hsp40) member B13): green, (biallelic; Ciliary dyskinesia, primary, 34	617091)
- DNAL1 (dynein axonemal light chain 1): amber, (biallelic; Ciliary dyskinesia, primary, 16, MIM# 614017) PMID:21496787
- DRC1 (dynein regulatory complex subunit 1): green, (biallelic; Ciliary dyskinesia, primary, 21, MIM# 615294) PMID:31960620
- DRC2 (dynein regulatory complex subunit 2): green, (biallelic; Ciliary dyskinesia, primary, 27, MIM# 615504) PMID:23991085 PMID:24094744
- DRC4 (dynein regulatory complex subunit 4): green, (biallelic; Ciliary dyskinesia, primary, 33, mIM# 616726) PMID:26387594 PMID:27120127
- FOXJ1 (forkhead box J1): green, (monoallelic; Ciliary dyskinesia, primary, 43, MIM#	618699; hydrocephalus) PMID:31630787
- GAS2L2 (growth arrest specific 2 like 2): green, (biallelic; Ciliary dyskinesia, primary, 41 (MIM # 618449)) PMID:30665704 PMID:36104176
- GOLGA3 (golgin A3): red, (biallelic; Primary ciliary dyskinesia MONDO:0016575, GOLGA3-related) PMID:32367404
- HYDIN (HYDIN axonemal central pair apparatus protein): green, (biallelic; Ciliary dyskinesia, primary, 5 (MIM#608647)) PMID:23022101 PMID:23849777
- ITCH (itchy E3 ubiquitin protein ligase): red, (biallelic; Autoimmune disease, multisystem, with facial dysmorphism	613385; primary ciliary dyskinesia) PMID:20170897 PMID:32367404
- LRRC56 (leucine rich repeat containing 56): green, (biallelic; Ciliary dyskinesia, primary, 39	618254)
- MCIDAS (multiciliate differentiation and DNA synthesis associated cell cycle protein): green, (biallelic; Ciliary dyskinesia, primary, 42 (MIM#618695)) PMID:25048963
- NEK10 (NIMA related kinase 10): green, (biallelic; Ciliary dyskinesia, primary, 44, MIM# 618781; Bronchiectasis) PMID:31959991
- NFKB1 (nuclear factor kappa B subunit 1): amber, (monoallelic; Immunodeficiency, common variable, 12	616576)
- NFKB2 (nuclear factor kappa B subunit 2): amber, (monoallelic; Immunodeficiency, common variable, 10	615577)
- NME5 (NME/NM23 family member 5): green, (biallelic; Ciliary dyskinesia, primary, 48, without situs inversus MIM#620032) PMID:32185794 PMID:33635012
- NME8 (NME/NM23 family member 8): red, (biallelic; Ciliary dyskinesia, primary, 6, MIM# 610852) PMID:17360648
- ODAD1 (outer dynein arm docking complex subunit 1): green, (biallelic; Ciliary dyskinesia, primary, 20, MIM# 615067) PMID:23261303 PMID:23261302
- ODAD2 (outer dynein arm docking complex subunit 2): green, (biallelic; Ciliary dyskinesia, primary, 23, MIM# 615451) PMID:31765523
- ODAD3 (outer dynein arm docking complex subunit 3): green, (biallelic; Ciliary dyskinesia, primary, 30, MIM# 616037) PMID:25192045 PMID:25224326
- ODAD4 (outer dynein arm docking complex subunit 4): green, (biallelic; Ciliary dyskinesia, primary, 35 (MIM#617092)) PMID:27486780 PMID:31765523
- OFD1 (OFD1 centriole and centriolar satellite protein): green, (x-linked; Joubert syndrome 10, MIM 300804; Orofaciodigital syndrome I, MIM 311200) PMID:32276433 PMID:31373179
- PIK3CD (phosphatidylinositol-4,5-bisphosphate 3-kinase catalytic subunit delta): amber, (monoallelic; Immunodeficiency 14	615513) PMID:31111319
- PIK3R1 (phosphoinositide-3-kinase regulatory subunit 1): amber, (both monoallelic and biallelic; ?Agammaglobulinemia 7, autosomal recessive	615214; Immunodeficiency 36	616005) PMID:31111319
- RPGR (retinitis pigmentosa GTPase regulator): green, (x-linked; Retinitis pigmentosa, X-linked, and sinorespiratory infections, with or without deafness, MIM# 300455) PMID:10094550 PMID:12920075
- RSPH1 (radial spoke head component 1): green, (biallelic; Ciliary dyskinesia, primary, 24 (MIM#615481)) PMID:23993197
- RSPH3 (radial spoke head 3): green, (biallelic; Ciliary dyskinesia, primary, 32 (MIM#616481)) PMID:26073779
- RSPH4A (radial spoke head component 4A): green, (biallelic; Ciliary dyskinesia, primary, 11 (MIM#612649)) PMID:23798057 PMID:23798057
- RSPH9 (radial spoke head component 9): green, (biallelic; Ciliary dyskinesia, primary, 12 (MIM#612650)) PMID:25789548 PMID:31285900
- SCNN1A (sodium channel epithelial 1 subunit alpha): amber, (monoallelic; Bronchiectasis with or without elevated sweat chloride 2 (MIM#613021); MONDO:0013087) PMID:22207244 PMID:19017867
- SCNN1B (sodium channel epithelial 1 subunit beta): amber, (monoallelic; Bronchiectasis with or without elevated sweat chloride 1 (MIM#211400)) PMID:22207244 PMID:16207733
- SCNN1G (sodium channel epithelial 1 subunit gamma): red, (monoallelic; Bronchiectasis with or without elevated sweat chloride 3, MIM#	613071) PMID:29997923 PMID:30801930
- SPAG1 (sperm associated antigen 1): green, (biallelic; Ciliary dyskinesia, primary, 28 (MIM#615505)) PMID:24055112 PMID:32622824
- SPEF2 (sperm flagellar and cilia associated 2): amber, (biallelic; Spermatogenic failure 43, MIM#618751; Primary ciliary dyskinesia-like phenotype) PMID:31151990 PMID:31278745
- STK36 (serine/threonine kinase 36): red, (biallelic; Ciliary dyskinesia, primary, 46, MIM# 619436) PMID:28543983
- TEKT1 (tektin 1): red, (biallelic; Primary ciliary dyskinesia, MONDO:0016575)
- TP73 (tumor protein p73): green, (biallelic; Ciliary dyskinesia, primary, 47, and lissencephaly, MIM#619466) PMID:31130284 PMID:34077761
- TTC12 (tetratricopeptide repeat domain 12): green, (biallelic; Ciliary dyskinesia) PMID:31978331
- TUBB4B (tubulin beta 4B class IVb): green, (monoallelic; Primary ciliary dyskinesia, MONDO:0016575, TUBB4B-related)
- ZMYND10 (zinc finger MYND-type containing 10): green, (biallelic; Ciliary dyskinesia, primary, 22, MIM#615444) PMID:23891471 PMID:23891469
